Npas4 (neuronal PAS domain protein 4)
Mus musculus, ChIP-Atlas target genes

Method: ChIP-seq peaks within 1 kb of the transcription start site, averaged over public experiments; at most 1,000 genes are listed

Genes ranked by mean peak score (361):
Slc18a1, Atp6v1b2, Ppp1r37, Oasl1, Smc2, Rnase4, Ang, Ilrun, Marchf5, Cpeb3, Arfgap2, Psmb3, Bbs5, Fam149b, Ecd, Mrpl23, Calm3, Cbfa2t3, Btbd17, Nsg2, Adam11, Slc35h1, Asmt, Fmc1, Slirp,
Nrp, Alkbh1, Arhgef7, Acp6, Vcf1, Mtnap1, Serinc2, Tjp3, Znrf3, Usp53, Zc3h11a, Zbed6, Gps2, Vamp4, Cacng6, Foxk2, Klf10, Acvr1c, Mynn, Limd2, Retreg2, Cnppd1, Inka2, Scd4, Etv3,
Stard7, Fth1, Zbtb25, Zbtb1, Pisd, Smim14, Gadd45g, Nr2c2, Eapp, Dgat1, Mettl26, Ifi203, Gzmn, Mlh3, Pxdn, Tia1, Prrt4, Cbarp, Kcna4, Pacsin2, Mthfd1, Slc35f5, Lasp1, Nifk, Dynlt1b,
Tbc1d24, Synj1, Dydc2, Rgs2, Snap29, Pi4ka, Parvb, Selenow, Hsd17b12, Trim9, Phc2, Clptm1l, H2az1, Zfyve28, Cfap99, Ankef1, Wdr43, Nfyc, Hlcs, Dbndd2, Grin1, Lgi4, Mapk6, Mrtfb, Git1,
Ywhab, Cnksr2, Brinp1, Slc25a36, Polg, Nt5e, Rab36, Wbp4, Elf1, Cd1d1, Gpr176, Tpp2, Cstf1, Aurka, Kremen1, Inka1, Srrm2, Dnah2, Cpm, Celsr2, Sh3bp2, Pcmtd1, Nrcam, Erp27, Epn2,
Pgpep1l, Klf9, Chid1, Tmem165, Hsp90ab1, Sspn, Ift88, Col6a6, Tspan9, Miga1, Rimbp3, Kmt2a, Spns2, Agbl5, Pcf11, Htra2, Eml4, Xpnpep3, St13, Sec61a2, Plppr2, Mpp4, Lrtm2, Cimap2, Foxp3,
Ifrd1, Stac, Pdxp, Atp6v1c1, Slc7a4, Mrs2, Calm2, Ube2f, Neurod2, Aebp2, Pabpc4, Usp14, Ilf2, Ubald1, Chgb, Klk10, Klhl40, Edil3, H2ac19, H2ac18, Arhgdia, Elmo2, Ubap1l, Tpst2, Mndal,
Gm5617, Spindoc, Cyb5r4, Prmt7, Nrf1, Cltc, Cap1, Or2y1f, Cap2, Taf11, Sh3bp1, Ctnna3, Ascl2, Anks1, Rap1gap, Mef2d, Gpr161, Tox2, Tmcc3, Mlip, Rprm, Eef1a2, Antxr2, Syn2, Sertad1,
Gde1, Clta, Sox9, Rps6, Morc2a, Dolpp1, Pdcd4, Smarcc2, Prmt5, Oacyl, Esrra, Krt84, Kmt2b, Klhl3, Vipr1, Trp63, Pde10a, Lyzl4, Junb, Rps29, Mios, Hk1, Elmo1, Csnk1a1, Atad3a,
Vnn3, Top6bl, Ddhd1, Cox5a, St6galnac5, Slc30a3, Rrp15, Phf12, Kcnh3, Adgrl3, Spred2, Sh3glb1, Ece2, Dynlt1f, Dynlt1c, Dclre1c, Rnf149, Mtdh, Kdg4, Srsf6, Zfr, Sart3, Qrich1, Iscu, Gse1,
Wscd1, Rheb, Rbfox2, Olfr900, Or8c11, Ccdc192, Vapb, Susd6, Rap2b, Herc2, Ap2b1, Kcnab2, Vstm2l, Per3, Hdhd2, Chrac1, Sde2, Mfap3l, Zfp513, Tpm1, Nckap1, Eif2b3, Rusc2, Rplp2, Pkp2,
Meaf6, Cxcr4, Sdk1, Ccny, Sfi1, Tle1, Tbc1d22a, Slc2a13, Bbs2, Ubn1, Nucks1, H3f3b, Glyr1, Psen1, Gnpat, Fsaf1, Atrn, Pomp, Frg2f1, Foxj3, Apba2, Msl2, Tmem65, Gdpd5, Ube2z,
Tbl2, Smco3, Coq5, Clk4, BC049762, Avl9, Anks1b, Wrnip1, Odc1, Sdk2, Pabpc1, Lcorl, Rapgef4, Mtrex, Dhx29, Ablim1, Rap1b, Trim65, Pcbp1, Ipo5, U2surp, Trib1, Klhl8, Czib, Synm,
Fra10ac1, Scaf4, Arfgef1, Rp9, Hsp90aa1, Ddx59, Tssk6, Ndufa13, Zfp654, Spred1, Setd5, Cggbp1, Plcg1, Ccdc85b, Kdm5a, Zfp553, Trim2, Map1b, Dgat2, Lifr, Kcnk4, Smarca4, Dux, Tmem121b, Grin2a,
Ube2q1, Mga, Osgin2, Fam98a, Slc44a1, Cdc42bpb, Ado, Spata31e2, Slc9a9, Nptx2, Dlx1
